MEF2A (myocyte enhancer factor 2A)
Homo sapiens, ChEA3 tissue library, lung

Content: genes co-expressed with the factor in samples of this tissue

Co-expressed genes (300):
QKI, KCTD12, SELENOP, TNS1, CYBRD1, ERG, CD93, NPNT, ADH1B, TACC1, ARHGAP31, GNAQ, ABI3BP, CD302, SH3D19, TIMP3, SPARCL1, ECM2, ABCA8, CYYR1, CGNL1, SHROOM4, EPAS1, CLIC5, COL6A6,
CTSO, TBC1D9, EDNRB, SNX1, PLXDC2, DOCK4, CDH5, FHL5, UBL3, DDX17, BMPR2, ITM2B, MAMDC2, NEBL, C1QTNF7, PTPRB, A2M, SCN7A, AQP4, ACE, FMO2, PTPN21, RGL1, LMO7, ADGRF5,
HEG1, BMP5, IGSF10, RHOJ, GAB1, CD34, ITGA8, DAAM2, CALCOCO1, TEK, PDZD2, VEGFD, WWC2, AOC3, CMKLR1, SAMHD1, MTMR10, FRY, DLC1, TRPC6, IL1R1, PRKAR1A, WSB1, CYBB, KDR,
HIPK3, C1orf198, GIMAP8, CALCRL, EFCC1, SCN4B, LUM, VASH1, SECISBP2L, NDNF, FCHO2, TBX4, DKK2, MAN1A1, MAGI1, RTKN2, FGD5, LEPR, AQP1, ARGLU1, RAB11FIP1, PJA2, DPYSL2, SLC40A1, RBMS2,
BCL6B, SFTPA1, ANOS1, PREX2, MMRN2, SLC39A8, MTARC2, SFTPA2, TMT1A, TNXB, TSPAN12, EOGT, MRC1, NOTCH4, MGAT3, LAMP3, EMP2, EDNRA, CLEC14A, EPB41L5, CCDC85A, TNS2, SCARB2, MSR1, NEK7,
ASAH1, GAS7, SYNPO, TGFBR2, SORT1, LIMCH1, IGIP, GRIA1, MGP, ZBTB4, SLIT3, MARF1, SLC34A2, PCDH12, AFF1, MYH10, PRELP, KIDINS220, ACVRL1, COL6A5, RGS5, SORBS1, LDB2, TCF4, FAM13C,
HECW2, HSPA12B, RASL12, KIAA0408, CTDSP2, CLDN18, KLF9, ROBO4, RAPGEF5, HLF, TFEC, P2RY14, FHL1, SASH1, GRK3, VPS36, CCDC50, NHSL1, ARRB1, SLCO2B1, LHFPL6, FCHSD2, FBXL3, ADARB1, DNAAF9,
STX12, KANK2, PLXND1, IL33, GSAP, NKD1, MPEG1, DRAM1, SPON1, LRCH1, LMO2, ZMYND11, CYP4V2, AHNAK, ARHGEF15, SHANK3, LYVE1, LIFR, RP5-1052I5.2, ADCY4, ARAP1, DYRK1A, KL, SLFN11, SH3BP5,
MAOB, ADD1, ETV1, GPC3, CD36, RPS6KA2, ARAP3, SLC15A2, GPD1L, HSD17B4, HEYL, CLEC7A, LRP1, JAM2, RNF146, WWC3, CBX7, CIRBP, PRX, PALM2AKAP2, ANGPTL1, TBCEL, AXIN2, LTBP4, TBC1D2B,
ENPP2, CHRDL1, PAPSS2, PLXNA2, RXFP1, IQSEC1, CERT1, LMCD1, FGL2, RBM6, SPRED1, FZD1, APLP2, PMP22, JAK2, SLIT2, C7, CAB39L, KITLG, SEMA6A, ELAPOR2, RAP1A, PCDH17, ANKRD29, CACNA2D2,
CAT, N4BP1, UNC13B, GABBR1, DIPK2B, SMARCA2, DISP1, TAPT1, FIBIN, NPR1, SHE, EDEM1, DOCK6, KCNT2, STAT2, MACF1, MS4A7, TANC1, SYT15, COL4A3, MYH11, TMEM100, SEPTIN10, MEF2C, SGK1,
SFTA3, UBA7, GRK5, STOM, BTNL9, FPR3, CD4, OTUD1, DOCK9, LTA4H, PTPN12, KLF13, RASSF2, ARHGEF26, ADAMTSL4, EFCAB14, PICALM, CPEB4, SIRPA, RAPGEF4, USP12, ARHGEF2, RAPGEF1, ADGRL2, SEMA3G
